# DNA-templated transcription elongation

Organism: Homo sapiens
Source: miEAA, miRPathDB GO Biological process mature

microRNAs (8):
- hsa-let-7b-5p
- hsa-miR-138-5p
- hsa-miR-26a-5p
- hsa-miR-27b-3p
- hsa-miR-429
- hsa-miR-484
- hsa-miR-517b-3p
- hsa-miR-517c-3p
